cytokinin riboside 5'-monophosphate phosphoribohydrolase activity
Saccharomyces cerevisiae S288C, Gene Ontology annotations

Catalysis of the reaction: N(6)-(dimethylallyl)adenosine 5'-phosphate + H2O = N(6)-dimethylallyladenine + D-ribose 5-phosphate.

Identifier: GO:0102682
Synonyms: N6-(Delta2-isopentenyl)-adenosine 5'-monophosphate phosphoribohydrolase activity
Parent terms: is a hydrolase activity, hydrolyzing N-glycosyl compounds
Aspect: molecular function
Evidence codes: IBA biological aspect of ancestor

Genes annotated directly (1):
- LOG1 (Log1p): enables, IBA
